PLCH2 (Homo sapiens): relations recorded in curated interaction databases

PLCH2 interacts with AGTR1 (IntAct/BioGRID) [PMID 28298427]; FZR1 (BioGRID) [PMID 33306668]; HNRNPU (IntAct/BioGRID) [PMID 30021884]; HRAS (BioGRID) [PMID 30655611]; TNKS (IntAct/BioGRID) [PMID 35044719]; TP53 (BioGRID) [PMID 32807901]; ZFP36L2 (BioGRID) [PMID 29449217].